retinitis pigmentosa 96
Xenopus laevis, Alliance of Genome Resources disease annotations

A retinitis pigmentosa characterized by difficulty with night vision and progressive visual field constriction beginning as early as the third decade of life, but most patients retain good visual acuity into the seventh decade that has material basis in heterozygous mutation in the SAG gene on chromosome 2q37.

Identifier: DOID:0061104
Synonyms: autosomal dominant retinitis pigmentosa 96; RP96
Parent terms: is a autosomal dominant disease; is a retinitis pigmentosa
Evidence codes: IEA electronic annotation

Associated genes (2):
- sag.S (S-antigen visual arrestin S homeolog): implicated via orthology, IEA based on SAG (Hsa)
- sag.L (S-antigen visual arrestin L homeolog): implicated via orthology, IEA based on SAG (Hsa)
